Organism: Homo sapiens
Source: Harmonizome dataset DISEASES Text-mining Gene-Disease Association Evidence Scores
Set type: disease
Association: gene-disease associations from automated text-mining of biomedical literature
Measurement: association by text-mining

Genes (13):
RXYLT1, DPM2, GMPPB, DPM3, DPM1, CRPPA, POMT2, COL4A1, POMT1, POMGNT1, FKRP, FKTN, DAG1

Gene list: muscular dystrophy-dystroglycanopathy
Xref MGI. (Human Disease Ontology, DOID_0050588)
